Organism: Mus musculus
Source: miEAA, miRWalk GO mature

microRNAs (1):
mmu-miR-9-5p

microRNA set: GO0097028 dendritic cell differentiation
